Phenotype: branchiomotor neuron
Species: Danio rerio
Database: ZFIN single-gene phenotypes, by affected structure or process
Description: Cranial motor neuron which innervates muscles derived from the branchial (pharyngeal) arches.
Identifier: ZFA:0005731
Synonyms: branchi motor neuron; special visceral motor neuron
Parent terms: is a cranial motor neuron
Aspect: zebrafish anatomy

Genes whose perturbation gives this phenotype (9):
- capn1a (calpain 1, (mu/I) large subunit a): (disorganized) rw0Tg + MO1-capn1a ZDB-PUB-160507-4
- cdh2 (cadherin 2, type 1, N-cadherin (neuronal)): (decreased cellular motility) ch100Tg; knu3Tg + MO1-cdh2 ZDB-PUB-130125-9; (neuron migration decreased velocity) ch100Tg; knu3Tg + MO1-cdh2 ZDB-PUB-130125-9; (decreased cellular motility) ch100Tg + MO1-cdh2 ZDB-PUB-130125-9; 2 more
- cntn2 (contactin 2): (neuron migration decreased occurrence) cntn2<zou20/zou20>; rw0Tg + MO1-cntn2 ZDB-PUB-180520-6; (neuron migration decreased occurrence) rw0Tg + MO1-cntn2 ZDB-PUB-180520-6
- dpysl2b (dihydropyrimidinase like 2b): (neuron migration disrupted) dpysl2b<wa21/wa21>; rw0Tg ZDB-PUB-201219-7; (neuron migration disrupted) rw0Tg + MO3-dpysl2b ZDB-PUB-201219-7; (neuron migration disrupted) rw0Tg + MO1-dpysl2b ZDB-PUB-201219-7
- nkx6-1 (NK6 homeobox 1): (morphology) nkx6.1<um321/um321> ZDB-PUB-190301-1
- prickle1b (prickle homolog 1b): (cell body orientation branchiomotor neuron axon) ch100Tg + MO1-prickle1b + MO2-prickle1b (AB) ZDB-PUB-100601-6; (motor neuron migration process quality) ch100Tg + MO1-prickle1b + MO2-prickle1b (AB) ZDB-PUB-100601-6; (neuron projection amount) ch100Tg + MO1-prickle1b + MO2-prickle1b (AB) ZDB-PUB-100601-6; 8 more
- sema3e (sema domain, immunoglobulin domain (Ig), short basic domain, secreted, (semaphorin) 3E): (mislocalised) rw0Tg + MO3-sema3e ZDB-PUB-190830-17
- tbx20 (T-box transcription factor 20): (decreased amount) tbx20<la1110/la1110> ZDB-PUB-161215-24
- vangl2 (VANGL planar cell polarity protein 2): (motor neuron migration decreased process quality) vangl2<m209/m209>; rw0Tg ZDB-PUB-231011-53; (cell projection lateral orientation) vangl2<tc240/tc240>; ch100Tg ZDB-PUB-130905-5; (neuron migration decreased occurrence) vangl2<tc240/+>; rw0Tg ZDB-PUB-180520-6
